Phenotype: decreased noradrenaline level
Species: Mus musculus
Database: Mouse Genome Informatics, Mammalian Phenotype annotations of single-gene genotypes
Description: reduced amount of the hormone secreted by the adrenal medulla and acts as a neurotransmitter in the sympathetic peripheral nervous system and in some tracts of the CNS; noradrenaline is the demethylated biosynthetic precursor of epinephrine
Identifier: MP:0012574
Synonyms: decreased norepinephrine level; reduced noradrenaline level; reduced norepinephrine level
Parent terms: is a abnormal noradrenaline level; is a decreased hormone level
Child terms with annotated genes: decreased circulating noradrenaline level (6); decreased urine noradrenaline level (1)

Genes whose perturbation gives this phenotype (18):
- Rtl4 (retrotransposon Gag like 4): Rtl4<tm1.1Fuis>/Rtl4<tm1.1Fuis> PMID:26402067
- Nr4a2 (nuclear receptor subfamily 4, group A, member 2): Nr4a2<tm1Omc>/Nr4a2<tm1Omc> PMID:10506516
- Spr (sepiapterin reductase): Spr<tm1Spo>/Spr<tm1Spo> PMID:16532389; Spr<tm1Lex>/Spr<tm1Lex> PMID:18201550
- Pah (phenylalanine hydroxylase): Pah<em1Skym>/Pah<em1Skym> PMID:33790381
- Hint2 (histidine triad nucleotide binding protein 2): Hint2<tm1.1Geno>/Hint2<tm1.1Geno> PMID:22961760
- Nr3c1 (nuclear receptor subfamily 3, group C, member 1): Nr3c1<tm1Gsc>/Nr3c1<tm1Gsc> PMID:7628695
- Th (tyrosine hydroxylase): Th<tm2Te>/Th<tm2Te> PMID:12704806
- Chga (chromogranin A): Chga<tm1Skmt>/Chga<tm1Skmt> PMID:16007257; Chga<tm1Skmt>/Chga<+> PMID:16007257
- Cyp11a1 (cytochrome P450, family 11, subfamily a, polypeptide 1): Cyp11a1<tm1.1Bcc>/Cyp11a1<tm1.1Bcc> PMID:22962254
- Erbb3 (erb-b2 receptor tyrosine kinase 3): Erbb3<tm2Cbm>/Erbb3<tm2Cbm> PMID:9637684
- Atp7a (ATPase, copper transporting, alpha polypeptide): Atp7a<Mo-br>/Y PMID:4858102; Atp7a<Mo-dp>/Atp7a<+> PMID:25456742
- Mecp2 (methyl CpG binding protein 2): Mecp2<tm1.1Bird>/Y PMID:20633611
- Pts (6-pyruvoyl-tetrahydropterin synthase): Pts<tm1Ich>/Pts<tm1Ich> PMID:11517215
- Prkn (parkin RBR E3 ubiquitin protein ligase): Prkn<tm1Tmd>/Prkn<tm1Tmd> PMID:15249681
- Gch1 (GTP cyclohydrolase 1): Gch1<em1Ypt>/Gch1<em1Ypt> PMID:30742839
- Rnf180 (ring finger protein 180): Rnf180<tm1.1Jaru>/Rnf180<tm1.1Jaru> PMID:23926250
- Celf6 (CUGBP, Elav-like family member 6): Celf6<tm1.2Jdd>/Celf6<tm1.2Jdd> PMID:23407934
- Ly6e (lymphocyte antigen 6 family member E): Ly6e<tm1Zmt>/Ly6e<tm1Zmt> PMID:11784869

Further genes annotated to more specific terms (6):
- Bmal1 (basic helix-loop-helix ARNT like 1)
- Egln3 (egl-9 family hypoxia-inducible factor 3)
- Epas1 (endothelial PAS domain protein 1)
- Ffar3 (free fatty acid receptor 3)
- Gnas (GNAS complex locus)
- Npas2 (neuronal PAS domain protein 2)
